# yjjZ iModulon

Organism: Escherichia coli K-12 MG1655
Source: iModulonDB, dataset precise1k
Method: independent component analysis of an RNA expression compendium
Expression variance explained: 0.26%

Member genes:
- mntH (b2392): Mn(2(+))/Fe(2(+)): H(+) symporter MntH [Inorganic ion transport and metabolism]
- yjjZ (b4567): protein YjjZ [Function unknown]

Function: Unknown
Category: Uncharacterized
